Organism: Homo sapiens
Source: Harmonizome dataset Klijn et al., Nat. Biotechnol., 2015 Cell Line Gene Expression Profiles
Set type: cell line
Association: gene-cell line associations by differential expression of gene across cell lines
Measurement: gene expression by RNA-seq

High expression (695):
EIF4H, DNAJC9, RNMT, PTPN12, AFAP1-AS1, NABP1, UBE2E3, SNORA61, KIF20B, SNORD99, GLRX3, ZWILCH, SNORD77, SPTBN5, SAV1, SLC25A22, SEMA3A, PTPN2, DNAH12, CHST6, ARHGEF26, DNAJB12, SMNDC1, NOLC1, MAGI2,
DDX21, RPP30, NR3C2, SPAG1, CEP192, NOC3L, LOC100506504, SNORD45C, DOCK9, STRN3, NHLRC2, ATP5MK, NUDT13, POLB, HNRNPF, OSBPL9, SNORD75, ANKRD36C, DAP, CHUK, SNORA3B, HBEGF, MBD4, LINC00342, BCCIP,
SNORA16A, MYO19, RFC2, LETM2, RABGGTB, LCOR, FGF11, MCMBP, ELOVL6, SNORD12, MYOF, VPS26A, PEG10, LRRC42, DEPDC1B, LRRC20, SLF2, SLC12A7, DNAJC21, HOXB3, DUSP5, RIPOR3, E2F8, MACF1, COL4A4,
MIR4690, MIMS1, ZNF33B, F3, PRMT5-AS1, DCLRE1A, SNORD79, SNORD30, PDP1, LOC440028, IFT25, EIF3A, LCTL, RBM3, SV2A, NT5C2, CDK7, GTF2F2, SNHG12, TOP3B, CEP76, TFAM, CCAR1, PPRC1, RBMS2,
OAT, PRDM11, LIG4, SNORD78, SNORD5, PCGF6, SNORD2, SNORD101, PPP2R1B, ODC1, SNORD87, PRO0611, ZNF655, MTCL1, EEF1E1, PPP2R5B, DGCR11, PPIF, MPC1, COL4A3, SNORD4B, SNORA6, TAB3, MIR590, NIF3L1,
AKAP12, SLC4A11, GOLGA2P7, YWHAZ, SNORD29, DDX47, LOC642423, DNA2, TUBGCP2, SNORA26, BEND7, TRUB1, SNORA3A, SFR1, CEP135, ATAD1, SNORD27, LOC100128130, SNORD12B, NUCLEOLIN, MRPS16, HSPA14, SMC3, MMADHC, NT5C3B,
OCIAD2, AGAP6, CTBP2, SEC23IP, SNORD50B, GPRC5B, EEF1AKMT2, SNORA40, XPNPEP1, SPRN, CCDC138, CYB5R2, SBDS, NSA2, SGO2, SNORD65, ISCA2, SNORD81, GTPBP4, KDM1A, CWF19L1, FCGBP, SNORD28, SNORD45B, PRMT5,
ADORA2B, SPNS2, USP14, FAM111A, UPF3B, CRLS1, C15orf62, AP1S3, CUTC, RASSF7, CDK1, C10orf88, SLC41A1, BZW1, LOC440300, SRI, BRCC3, FANCI, KPNB1, VBP1, BLOC1S6, PORCN, SCARNA27, PRELID3A, FAM133B,
TXK, PLAT, GTF2B, PCGF5, RMND1, SNORD47, RIF1, SNORD139, LDB1, ZSCAN12P1, BTRC, TIPIN, MUC4, SNORD74, ECHS1, HMGA1, SNORD26, LRRC34, CENPK, CEP55, CCDC9B, NMT2, TTC12, SNORA56, MRTO4,
SNORD14E, TM9SF3, SNORD49A, MLH3, ITPKA, BRIP1, IQCK, FKBP1B, TAF5, SHLD2, SNORA13, BNIP1, IDS, NAP1L1, SNORA24, TMC5, GREB1L, SNORD44, SUGT1, SNORD50A, ARHGEF28, TXNRD3, DPP9-AS1, NUDT15, MIR1304,
YWHAH-AS1, HELLS, RPL7L1, SRSF1, TNK1, CENPU, SNORD96A, TAF5L, LOC100131132, DNAH11, EDRF1, DYSF, SNORA44, SNORA18, INSIG2, R3HCC1L, MMS19, AOX2P, SNORD12C, DKC1, ZNF511, SNORA52, ZSWIM8-AS1, PAQR3, PTGER4,
MIR1248, COA7, LINC03040, TWSG1, CDC45, SNORA81, PDAP1, SNORD14A, LZTS2, PFKP, MYRF, YOD1, TCF7L2, PPA1, PARD6B, ZNF239, C6orf47, MAP3K9, RNF214, TIMM23B, HNRNPH3, TAF1A, SLC20A2, EIF5, SNORA70,
LOC493754, CHML, PNN, MIR1307, WAPL, PSMG2, NSUN2, SNHG5, RBMXL1, SNORA23, GIN1, SNORD80, LOC100287896, MRPL1, PPP2R2D, NUP58, SNORA63, GTPBP10, B3GNT5, RASGRF2, MAOA, ZRANB1, MIX23, SNORA4, PMS2P9,
PFDN4, PDCD11, CSKMT, ITPRID2, SNORA32, GSAP, GPATCH3, SNORD76, OLA1, ALDH1A3, BMS1P20, GAS6, XRCC2, PEX26, MTMR1, ZNF280D, FEM1C, NDC80, ERLIN1, FAM171A1, CGN, ARHGAP21, LOC100652897, PIK3C2A, SNORD60,
DCBLD2, SNORD6, SLTM, TFDP1, UTP15, CPSF4, SRP19, ANXA3, ABHD11, DDX18, HLA-F-AS1, NCAPH, EOGT, AP4S1, TENT4A, BCL2L2, DNAH2, NKTR, NIPAL1, SNHG4, PSMC6, SNHG1, PAK1IP1, SNORD83A, SNORD20,
MIR4723, CLDN12, ANO1, ZSWIM8, ZSCAN12, F2RL1, NUP50-DT, KLF6, FUBP1, AFG3L1P, BMS1, LIF, BUB3, CFAP69, TIAL1, ECD, CCSER2, NPM1, DSG2, NSUN5P2, MGAT5, CHCHD1, NEDD4, RIMOC1, ORC2,
ARHGAP18, RNF19A, LOC728024, UBL4A, SNORA8, RAB12, SEH1L, KRABD4, HDHD5, SIPA1L1, RANBP1, ASB1, MCM4, CCNJL, PITRM1-AS1, RBM12B-AS1, PIGW, ABRAXAS2, LSM1, CPED1, RPS3A, MIR1254-1, EIF5AL1, CNTF, LIMK1,
MIR324, CASD1, TNFRSF21, SNORD31, MIR877, CHRNB1, STIL, LOC100505951, PITRM1, VEZF1, ERN2, TRIM17, JMJD1C, SNORA25, ACSL3, GUCA1B, ENOSF1, STAG3L3, SLF1, LOC100294341, LOC100506548, NFAT5, ETF1, GNRHR, BAG4,
LRRC8A, ALG1L2, GNB5, ARL17A, SNORD102, SNORA1, NUP35, DDX39B, MYO1B, ZNF644, CCNDBP1, RPL13AP20, ZC2HC1C, CETN3, CKAP2L, ELOF1, PARP2, STX1A, CWC22, BMS1P4, KRR1, SNORD52, DLG5, SNORD88C, SLC22A20P,
MAPK8, MRPL49, PBDC1, ADNP, CHST15, ATP6V1G2-DDX39B, MARCHF8, TCERG1, PDZD8, TMPRSS9, FBXL13, UBE2G1, SNORD45A, PEAR1, LMO7, NPIPB4, GBE1, FANCB, LOC100289511, KCTD5, SNORD54, RFC3, LOC148413, DEF6, TGFA,
ARMH3, RHOF, RPS6KA5, C3orf52, POLL, ATE1, ROCK1P1, SNORA66, TMEM120B, PFKFB2, CTNNBIP1, PLEKHM1P1, TMPRSS5, FAM204A, SLC39A11, ZDHHC11, PDGFB, NIPBL, SNORD18B, ENTPD3, UBLCP1, TIMM23, PALB2, EHF, NMB,
FTSJ1, GATD1, SNORA17A, IFIT5, ZC3H12A, SHFL, ROR1, EXOSC1, DPP9, UBE2F, STEAP1, SNORD51, POLR3A, TNFRSF18, BCAS2, APOLD1, SNORD22, BRCA1, RPL21, SNORD14D, TARDBP, TGFBR3L, GABPB2, PLK4, SPRED1,
RASAL2, PBX2, SNORA64, ECT2, MYEOV, SNORD84, CRYBG2, DVL1, M1AP, OSBPL3, TYMS, MASTL, DEK, SLMAP, DCLRE1C, MRPL20, NUP37, TM2D2, BRCA2, ERO1A, EHBP1L1, TSPAN14, SNORD43, MCU, CACUL1,
SNORD33, TM4SF1, CDNF, KRT80, WDR75, SBDSP1, CHEK1, LOC100506562, TASOR2, ARHGAP27P1, HYAL1, MAP4K5, FBXO2, HSP90AA1, TRIM8, GOT1, STAMBPL1, CLCN4, FBXO28, KLHL22, MKI67, RHPN1, RBM25, UBE2V1, ZNF143,
DGCR8, CYB5B, PRR22, PARGP1, ZNF165, RRM2, CLDN1, ATPAF1, ADAM32, SSPN, IKBKB, HOXB7, SRSF5, TFCP2L1, SCARNA13, BAIAP2, VMA12, APEX2, MORN4, CTDSPL, EXPH5, LOXL4, MIR3934, ACP7, FAM111B,
SEC24C, CENPQ, USP54, FBXO44, PACRGL, RASA2, GOLGA7B, ABL2, FHL2, SNORA69, SLC16A1-AS1, C1orf116, ZNF664-FAM101A, RNF208, KIF11, NFKBIZ, RPE, FASTKD3, SS18, ADI1, SNORA65, TAP2, LRRC37A4P, TXNDC9, SMAD1,
ZNF271P, SNORA17B, BRIX1, SH3RF1, RAD50, CEACAM19, DMTF1, CFLAR-AS1, SNORD14C, DTX2P1-UPK3BP1-PMS2P11, THUMPD3-AS1, LOC644794, ERCC3, CXCR5, WDHD1, RRP36, AGAP1, CERS5, ZNF195, ANKRD12, HDGF, AGAP5, YTHDC1, PSTPIP2, ZNF714,
CEMP1, RGL3, MIR25, TACC1, MINDY4, SQOR, ARHGEF18, CCDC120, CTAGE7P, TNFAIP3, STAB2, MRPL46, ANO7, ARHGAP11B, RND3, RNF39, MRPL52, RAB34, DNMBP, EIF2S3

Low expression (701):
CCDC126, CEP68, SHF, ZFP14, ZNF461, RABAC1, ZNF383, ZNF136, IFNAR2, DIPK2A, ZNF799, ZNF571, ZNF709, KLF13, ELMO2, ZNF44, ZNF443, AGBL5, LINC00662, PAPSS1, TMX4, TDRD7, TNKS, HADHA, ERC1,
ATP7B, TRIQK, IL10RB, ITPR2, TMEM117, SLC35A1, ZNF875, ZNF567, DYRK2, LRRIQ3, ZNF708, GDE1, LONRF1, HTRA2, SOS1, MARK4, GNPTAB, ABCC6, ZNF100, NEK3, ZNF160, TMEM121, MARCHF2, OS9, ZNF14,
ZNF573, ZNF613, ZNF91, PIK3R1, NT5M, GSTM1, ZNF493, IGFLR1, GID4, ZNF420, AK9, ZNF254, CD37, MANEA, SIRT2, CAMK1D, ZNF850, MAST3, LOC283887, BPHL, ZNF529, KDM7A-DT, GKAP1, ZHX3, ZNF596,
ATP6V1B1, SLC36A1, CERCAM, KDM7A, DISP1, INKA2, AHCYL2, PRDX5, LINC00663, IMPA2, ACOT8, RNF103, CBFA2T2, THRA, HAGH, MEX3B, CLEC16A, C21orf91-OT1, CILK1, SERPINI1, ZNF93, SYNE1, MAN1B1, PHPT1, PTPRA,
WIPI2, USP27X, ANAPC5, SWT1, RUSF1, GSTA4, DRC1, MXD4, ZNF585A, RNF216, LOC100130219, PRADC1, DOCK11, ZNF726, AUH, ZNF506, FRY, HHAT, REEP1, RNF216P1, ARHGEF9, TFEB, GRAMD4, TMEM205, ZER1,
KIDINS220, ZC2HC1A, CLYBL, ZNF607, ATRAID, CHST12, LOC100506990, ZNF34, AAMDC, RAC3, SLC5A2, KANK1, NUCB1, ROMO1, ETNK1, IL10RB-DT, ZNF433, TRIM62, SRPK2, FAM8A1, MAN2A2, TMEM50A, HINT2, HMGN5, WBP1,
ZNF768, BAMBI, OCEL1, ERICH1, CDIPT, CEP112, NDUFA13, LRRC8D, CES3, RNF144A, MIR671, ASPSCR1, MED25, ZNF821, PCYOX1L, GNAZ, PDK3, LINC00957, SEPTIN4, CERS4, KLHDC2, HECTD3, SLC66A3, BBS2, HADHB,
EDEM3, INO80B-WBP1, SCAND1, COPE, GALNT18, AXDND1, ZNF641, MEIS1, CISH, MTMR9, PDK2, TMEM9, SRCIN1, CDKL5, ZNF681, FES, GLIPR2, ARHGEF10, SYNGR3, MIR4800, HACL2, FECH, AUP1, RNF146, NDUFB2,
PXK, IPO13, VKORC1, SCAPER, NDUFA11, SLC7A8, COX14, TMEM91, MEGF8, OSBPL6, MPND, COX6B1, RALGAPB, KATNAL1, ZNF845, HECW2, NR4A3, MOSPD3, STARD3NL, SSBP4, RNF122, LINC00339, FAM184A, LIN7B, TMEM8B,
RADX, SH3BGRL, DAPK2, PMM1, VPS36, ATP11C, MPP2, FAM229B, SUCLG1, GNA13, ATP6V0E2-AS1, NAGA, SLC27A4, SLC12A5, FLYWCH1, SIAE, CAMKK2, VPS16, SOS2, FAM234A, MROH8, IMPDH1, NREP, MPPE1, LINC00933,
CPT1A, PLEKHO2, HS1BP3, INTS15, SURF1, ZNF578, P2RX4, TMEM74B, NDUFA6, DCTN1, EEFSEC, C21orf91, PLCG1, VWA5A, ZNF385A, GPD1L, FAM86B3P, NOAZFP, HIBADH, KANSL1-AS1, PSMG3-AS1, RPN2, CLDND2, TMED4, PHLDB3,
FMO5, CA12, ABCC4, CHKB-DT, NSF, DCXR, EXOC7, MAST2, ZFTA, ADCK5, CNN1, FBXL14, KCTD15, LOC284600, NDUFB2-AS1, RTN3, NRGN, GMIP, ZBTB10, MTFR1L, TLN2, EVL, CHPF2, ZACN, HSD11B1L,
NRSN2-AS1, PPFIA3, WDR88, ATP8B5P, GALK1, REX1BD, PPP1R21, ZNF468, RFK, ATP2B4, POLRMT, MTMR3, SLC6A16, PRKACA, APH1B, FAM89B, LOC646471, C1QL4, NLRP1, PRPSAP1, MOGS, SNX30, ORAI2, SLC29A4, GATA2,
PRKAR2B, OST4, ID2-AS1, LOC202181, VPS8, MAP4K1, MGRN1, EPCIP-AS1, ZNF680, FLYWCH2, PLEKHA8, CAPNS1, GPX4, RAPGEF1, LMBR1, MIPEPP3, PRXL2C, CPEB3, VMA22, ERP44, SCML2, LINC00294, ZNF554, NTAN1, GSTK1,
STMP1, LOC728613, ADA, STXBP5, SMAP2, PEPD, DNAH7, ZNF813, NXPE3, RNA28S5, SARAF, RNF114, NIPSNAP3B, NECAB3, MPLKIP, CLN8, EPM2A, MAPT, LOC728752, GRID2IP, KAT2B, LOC100130027, EIF2B4, OGFOD3, RASL11B,
SLC38A10, STXBP1, ETFBKMT, C19orf73, IDNK, LDHD, HECA, GRAMD1A, PIK3R3, YPEL5, CCDC102B, ZNF738, NACAD, GAB3, GRIP1, UBA6, SNAI3, PIGT, ANKH, STX2, RDM1, TRIM35, RNFT1, PPM1N, ZNHIT1,
MTR, RCN3, BLVRA, RORA, FADS3, ITGA2B, PRRT3, SMAD9, TMEM260, KLF9, WHRN, DIP2A, DZANK1, CHD6, ERGIC3, SH2D3C, ZNF268, SCPEP1, PDE4B, FN3KRP, RECK, MYH10, BTBD9, CAT, SIDT2,
ACO2, PLCB1, ISOC2, RGS12, KCTD17, HABP4, REXO4, DAPK1, IRX5, INVS, CDK13, ZNF517, MGST3, HDAC4, GAMT, PTPRS, SMARCC2, ZNF808, TET1, ZNF79, MICAL1, TTC21A, FAM76A, NEO1, RAD52,
FTL, LDHB, TMEM187, MPP1, TMEM50B, CBX2, MIA-RAB4B, MT-CO2, SAP18, RAB4B, RNASE4, SYCP3, ERLEC1, SLC17A7, CYBRD1, KSR1, NEIL2, GOLIM4, SENP7, CHPT1, SPIN4, ZNF300, ZNF880, COQ4, DENND1A,
KRABD2, RAB6A, TNS1, DBP, ASAP3, SNX13, CLN3, HM13, GUSBP1, GRIN3A, SLC26A2, CDS2, KDM4B, CCDC106, XKR9, MED13L, ATOH8, SLIT1, UBE2O, ZNF704, MPZL1, MACO1, MKRN1, TTYH2, NDUFV1,
TCEA2, CNOT4, FAH, MIR4749, FAM219A, TRIM24, STARD4-AS1, UBXN6, VPS37D, CFAP206, ESYT1, UBE3B, ZNF70, MRPL34, ARHGAP44, ZNF746, GNAS, DORIP1, CCDC92, SDHAP3, SHOX2, ATP8B2, LTBP4, SYBU, FKBP7,
EXOC3L1, HERC5, INHBE, ZNF85, PRSS27, ZNF250, HECTD4, LMAN2, GIT1, UNC45A, SMIM14, DENND5B, HCFC1R1, ST6GALNAC6, DNAJB13, ATOX1, SMDT1, DNM3, SRRM3, AAAS, MAN2B2, URI1, ABHD6, IRF2BPL, UBL5,
RHOBTB2, EFL1, TPD52L1, KATNAL2, VSIG10L, SAMD14, C12orf57, SYT2, PDXDC1, TCP11L1, FGD5, LRRCC1, ALKBH4, AGAP2, SMAD7, CNPY3, ERO1B, SLC25A43, DCAKD, TGFBR1, SLC25A23, UBQLN2, ARMH4, XYLT2, RAB3D,
CSRNP2, MIR3911, AMDHD1, TPCN2, ELAPOR2, GPI, NFS1, SCYL2, TGOLN2, DPY19L2P3, PLEKHA4, MLLT11, LMBR1L, OSTF1, A1BG, NT5DC2, VAT1, RASA4B, DLGAP4, GPC2, ATP5PF, SLX4, CRNDE, ANG, VCAN,
FAM220A, THSD1, PLIN2, SMC1B, KLHL7, BCKDK, ZNF141, MYEF2, PLTP, OLFM2, CAMKMT, EEF2K, TMEM64, ZNF610, FMC1, NDUFA1, ZNF566, MACROD2, TATDN2, GPNMB, YWHAEP1, SNAI3-AS1, PARD6G, CTDSP2, BEX3,
VPS54, PREPL, DHRS13, PFN4, FCGRT, ZNRF2P2, SAP30L, IQCH, NUDCD3, IRAK4, CC2D2B, LOC100128288, ATP6V1F, MAN1C1, RBBP9, HSD17B6, SNURF, TPI1P2, ZNF28, CSNK1D, ODF2, ZDHHC23, ZNF816, TTC28, SNX17,
HDDC3, FAM171A2, SLC48A1, ITPR1, LAMP2, SMARCD3, C8orf82, MED12, RSPO1, MAN2B1, SESN1, SCN1B, ATP8A1, ETHE1, ATP23, SAMHD1, TMEM147, RNF187, GNS, PPP2CB, RALY, MAD2L2, FAABTP, SNRPN, CCDC97,
LRRC45, GPR146, PTOV1-AS1, DHTKD1, RNF10, EEF1AKMT3, SLC25A53, USP2, PJA2, SPAST, TBC1D8B, STAB1, ZNF618, TBC1D10C, PDE6G, CEP104, RFLNB, ZNF282, ZNF184, ATP6V0B, USP38, WASF1, INPP5K, TRIM52-AS1, TEX264,
NBAS

Set: MCAS
cell line derived from ovary (Cancer Cell Line Encyclopedia)
